Response to Insulin (GO:0032868)
Homo sapiens, Enrichr library GO Biological Process 2026

Set type: genes annotated to a Gene Ontology biological process
Resource: http://www.geneontology.org/

Genes (82):
- ADIPOQ (adiponectin, C1Q and collagen domain containing)
- AKT1 (AKT serine/threonine kinase 1)
- AKT2 (AKT serine/threonine kinase 2)
- BGLAP (bone gamma-carboxyglutamate protein)
- CAPN10 (calpain 10)
- CEACAM1 (CEA cell adhesion molecule 1)
- CELA2A (chymotrypsin like elastase 2A)
- CITED1 (Cbp/p300 interacting transactivator with ED-rich tail 1)
- CPEB1 (cytoplasmic polyadenylation element binding protein 1)
- CPEB2 (cytoplasmic polyadenylation element binding protein 2)
- DENND4C (DENN domain containing 4C)
- EIF6 (eukaryotic translation initiation factor 6)
- ENPP1 (ectonucleotide pyrophosphatase/phosphodiesterase 1)
- EPRS1 (glutamyl-prolyl-tRNA synthetase 1)
- FOXO1 (forkhead box O1)
- GCK (glucokinase)
- GHRHR (growth hormone releasing hormone receptor)
- GOT1 (glutamic-oxaloacetic transaminase 1)
- GPLD1 (glycosylphosphatidylinositol specific phospholipase D1)
- GRB10 (growth factor receptor bound protein 10)
- GSK3A (glycogen synthase kinase 3 alpha)
- HDAC5 (histone deacetylase 5)
- HDAC9 (histone deacetylase 9)
- INHBB (inhibin subunit beta B)
- INPP5K (inositol polyphosphate-5-phosphatase K)
- INSIG1 (insulin induced gene 1)
- INSIG2 (insulin induced gene 2)
- INSR (insulin receptor)
- IRS1 (insulin receptor substrate 1)
- IRS2 (insulin receptor substrate 2)
- KAT2B (lysine acetyltransferase 2B)
- KHK (ketohexokinase)
- LEP (leptin)
- LPIN1 (lipin 1)
- LPIN2 (lipin 2)
- LPIN3 (lipin 3)
- MAPKAP1 (MAPK associated protein 1)
- MEAK7 (MTOR associated protein MEAK7)
- MTOR (mechanistic target of rapamycin kinase)
- MYO5A (myosin VA)
- OGT (O-linked N-acetylglucosamine (GlcNAc) transferase)
- OTOP1 (otopetrin 1)
- PARP1 (poly(ADP-ribose) polymerase 1)
- PCK1 (phosphoenolpyruvate carboxykinase 1)
- PCK2 (phosphoenolpyruvate carboxykinase 2, mitochondrial)
- PCSK9 (proprotein convertase subtilisin/kexin type 9)
- PDPK1 (3-phosphoinositide dependent protein kinase 1)
- PIK3CA (phosphatidylinositol-4,5-bisphosphate 3-kinase catalytic subunit alpha)
- PIK3R1 (phosphoinositide-3-kinase regulatory subunit 1)
- PIK3R2 (phosphoinositide-3-kinase regulatory subunit 2)
- PKLR (pyruvate kinase L/R)
- PKM (pyruvate kinase M1/2)
- PLA2G1B (phospholipase A2 group IB)
- PPARG (peroxisome proliferator activated receptor gamma)
- PRKCI (protein kinase C iota)
- PRKCZ (protein kinase C zeta)
- PRKDC (protein kinase, DNA-activated, catalytic subunit)
- RAB10 (RAB10, member RAS oncogene family)
- RAB13 (RAB13, member RAS oncogene family)
- RAB31 (RAB31, member RAS oncogene family)
- RAB8A (RAB8A, member RAS oncogene family)
- RHOQ (ras homolog family member Q)
- RPS6KB1 (ribosomal protein S6 kinase B1)
- SELENOS (selenoprotein S)
- SIRT1 (sirtuin 1)
- SLC25A33 (solute carrier family 25 member 33)
- SLC2A1 (solute carrier family 2 member 1)
- SLC2A4 (solute carrier family 2 member 4)
- SLC39A14 (solute carrier family 39 member 14)
- SORBS1 (sorbin and SH3 domain containing 1)
- SORT1 (sortilin 1)
- SYAP1 (synapse associated protein 1)
- TBC1D4 (TBC1 domain family member 4)
- TRARG1 (trafficking regulator of GLUT4 (SLC2A4) 1 (gene/pseudogene))
- TRIB3 (tribbles pseudokinase 3)
- TSC1 (TSC complex subunit 1)
- USF1 (upstream transcription factor 1)
- VAMP2 (vesicle associated membrane protein 2)
- XBP1 (X-box binding protein 1)
- ZBED3 (zinc finger BED-type containing 3)
- ZBTB7B (zinc finger and BTB domain containing 7B)
- ZFP36L1 (ZFP36 like 1 zinc finger CCCH-type)
